# hypermethioninemia with deficiency of S-adenosylhomocysteine hydrolase

Organism: Homo sapiens
Source: Alliance of Genome Resources disease annotations
Evidence codes: IAGP association of genotype and phenotype

A hypermethioninemia characterized by autosomal recessive inheritance of psychomotor delay, severe myopathy, hypermethioninaemia and elevated serum creatine kinase levels that has material basis in compound heterozygous mutation in the AHCY gene on chromosome 20q11.

Associated genes (1):
- AHCY (adenosylhomocysteinase): implicated, IAGP

Identifier: DOID:0111039
Synonyms: AHCY-RELATED DISORDER; hypermethioninemia due to S-adenosylhomocysteine hydrolase deficiency; hypermethioninemia with S-adenosylhomocysteine hydrolase deficiency; psychomotor retardation due to S-adenosylhomocysteine hydrolase deficiency
Parent terms: is a hypermethioninemia
